ray 8
Caenorhabditis elegans, WormBase anatomy annotations

male sensory organ, eighth from most anterior.

Identifier: WBbt:0006953
Parent terms: is a ray
Child terms with annotated genes: ray 8 left (62); ray 8 right (62)

Genes expressed here (2):
- smp-1 (Sema domain-containing protein;Semaphorin-1A): WBPaper00013415
- smp-2 (Sema domain-containing protein): WBPaper00013415

Further genes annotated to more specific terms (61):
AH6.3 aptf-4 arl-13 arl-6 atp-2 bas-1 bbs-1 bbs-2 bbs-5 bbs-8 ceh-13 ceh-48 ces-2 che-13 che-2 chn-1 cwp-1 cwp-2 cwp-3 cwp-4 cwp-5 dmd-3 dop-4 eat-20 eff-1
egl-2 egl-46 gly-2 hlh-10 hsp-43 ida-1 ins-2 klp-6 ldb-1 lov-1 mab-20 mab-21 mab-23 mab-3 mab-7 mec-6 nhr-22 nphp-1 nphp-4 osm-12 osm-5 osm-9 pkd-2 ram-5 rcan-1
sin-3 sop-3 srd-1 srw-140 stam-1 sto-3 tbb-4 ten-1 twk-9 unc-130 unc-18
